Organism: Xenopus laevis
Source: Gene Ontology annotations
Aspect: biological process
Evidence codes: IEA electronic annotation

Genes annotated directly (1):
- pcm1.L (pericentriolar material 1 L homeolog): acts upstream of or within, IEA

GO term: microtubule anchoring at centrosome
Any process in which a microtubule is maintained in a specific location in a cell by attachment to a centrosome.
Identifier: GO:0034454
Parent terms: is a microtubule anchoring at microtubule organizing center
